Organism: Macaca mulatta
Source: Gene Ontology annotations
Aspect: biological process
Evidence codes: IBA biological aspect of ancestor; IEA electronic annotation

Genes annotated directly (5):
- GFPT1 (glutamine--fructose-6-phosphate transaminase 1): involved in, IEA; IBA
- GFPT2 (glutamine-fructose-6-phosphate transaminase 2): involved in, IBA; IEA
- PGM3 (phosphoglucomutase 3): involved in, IBA; IEA
- UAP1: involved in, IBA
- UAP1L1: involved in, IBA

Genes annotated directly: involved in, IEA (5):
GNE, GNPDA1, GNPDA2, GNPNAT1, NAGK

GO term: UDP-N-acetylglucosamine biosynthetic process
The chemical reactions and pathways resulting in the formation of UDP-N-acetylglucosamine, a substance composed of N-acetylglucosamine, a common structural unit of oligosaccharides, in glycosidic linkage with uridine diphosphate.
Identifier: GO:0006048
Synonyms: UDP-GlcNAc biosynthesis; UDP-GlcNAc biosynthetic process; UDP-N-acetylglucosamine anabolism; UDP-N-acetylglucosamine biosynthesis; UDP-N-acetylglucosamine formation; UDP-N-acetylglucosamine synthesis
Parent terms: is a UDP-N-acetylglucosamine metabolic process; is a nucleotide-sugar biosynthetic process; is a amino sugar biosynthetic process
